Organism: Homo sapiens
Source: Rat Genome Database disease ontology annotations
Evidence codes: EXP inferred from experiment; IAGP association of genotype and phenotype

Genes annotated directly (1):
- MPDU1 (mannose-P-dolichol utilization defect 1): EXP from CTD; IAGP from ClinVar; IAGP from OMIM; 3 more

Disease: congenital disorder of glycosylation If
A congenital disorder of glycosylation I that is characterized by psychomotor delay, seizures, failure to thrive, and cutaneous and ocular anomalies and has material basis in homozygous or compound heterozygous mutation in the MPDU1 gene on chromosome 17p13.
Identifier: DOID:0080558
Synonyms: CDG1F; CDG If; CDGIf; congenital disorder of glycosylation 1f; congenital disorder of glycosylation type 1F; congenital disorder of glycosylation, type IF
Parent terms: is a congenital disorder of glycosylation type I; is a autosomal recessive disease
